Organism: Mus musculus
Source: Gene Ontology annotations
Aspect: molecular function
Evidence codes: IDA direct assay; ISO sequence orthology

Genes annotated directly (1):
- Ugt1a6a (UDP glucuronosyltransferase 1 family, polypeptide A6A): enables, IDA (part of biosynthetic process) PMID:10606751; ISO PMID:16689937

GO term: alpha-glucuronidase activity
Catalysis of the reaction: an alpha-D-glucuronoside + H2O = an alcohol + D-glucuronate.
Identifier: GO:0046559
Parent terms: is a glucuronidase activity
